Accessory facial motor nucleus
Mus musculus, Enrichr library Allen Brain Atlas

Set type: genes expressed above or below the brain average in a brain structure
Resource: http://www.brain-map.org/

Up-regulated or higher (301):
Grhl2, Trim39, Dsg3, Ufc1, Gcsh, Tgfb1i1, Arid3a, Abcc2, Fsip2, Wnt4, Cyth2, Adgre1, C9ORF89, Rbp7, Ghsr, Fbxo2, Ublcp1, Ehhadh, Trim7, Tmprss12, Bcl2l13, Adora3, TAS2R60, Sema5b, Zzef1,
Skap1, Plg, Letmd1, Rinl, Ccdc51, Itpr3, T, Pycr3, Rhoq, Armcx6, Hoxc11, Bcl6b, Ido1, Nod1, Spdya, Pmp22, P2rx6, Tbc1d2b, Gsdme, Me1, Tmem62, Utf1, Gstm3, Tatdn1, Hspb8,
Slc45a3, Axin1, Acot12, Dbx1, Syt15, Eda2r, Wdr41, Prph, Sigirr, Aspg, Vwa5a, Ms4a5, Iars2, C2cd2, Cyp24a1, Zdhhc21, Upf2, Slbp, Usp5, Klrd1, Coq7, Tbx15, Dusp19, Mfsd6l, Emilin3,
Gpr143, Isl2, Gpr171, Xirp1, Tubb4a, Rab33b, Zcrb1, Hmox1, Bcl6, Dock11, Kash5, C11ORF53, Eif3f, Slc17a3, Scpep1, Ubr1, Rnf128, Tirap, OR4C45, Spsb2, Kif12, Hemgn, Myo1f, Mmp9, Wee2,
Armcx3, Ppih, Skp2, Metap1, Slc7a13, Hsf2bp, Sap30l, Prr18, Crebl2, Pde6b, Lcp1, Pacrg, Nsmaf, Tyw1, Fgf18, Morc3, Adam28, Ubd, Edn3, Slc10a4, Tnni2, Gsr, Spink5, Unkl, Tonsl,
Ano4, Fastkd1, Mrgprf, Dnajb7, Dnajc1, Atic, E4f1, Plac8l1, Slc16a1, Plxna3, Cast, Tmigd1, Gphn, Spaca3, Flt4, Gfus, Lims1, Sc5d, Adam19, Atg7, Entpd3, Or8d4, Pam16, Lgals1, Zzz3,
Kcnk9, Adra2b, C12ORF65, Echs1, Tmem41b, Cd48, Dipk1a, Ly75, Sarm1, Crbn, Slc36a4, Pigz, Mthfsd, Mkrn2, Zc3hc1, Ctxn2, Ttc9c, Prrg4, Cxcl16, Acbd3, Spmap2, Or10w1, Mepe, Nr1d1, C20ORF196,
Parp16, Eya3, Krt80, Nup54, Calhm4, Ywhaq, Casp14, Mre11a, Nubp1, Vipr2, Abcg8, Eif5, Lrrc14, Pip, Blmh, Capza1, Mrpl39, Zfp202, Ca13, Mrpl47, Cyp7a1, Nxnl2, Plce1, Mia2, Kat5,
Ankrd35, Pcdhb11, Ei24, Paqr8, Pdgfrl, Nfkbib, Nr2c2ap, Wdr11, Zcwpw1, Surf2, Chd9, Grin3b, Tmem38b, Ihh, Nup205, Gsdmd, C1ql4, Galr2, Mcam, Tspan6, Ca1, Insc, Tlr8, Spr, Dbh,
Avl9, Gtf3c6, Kcna10, Gja3, Hmgxb3, Cdc25c, Taf12, Exog, Rab39a, Mfap5, Alkbh4, Lsm3, Enox2, Sncg, Lrrc27, Lrrc69, Wnt2b, Htra1, Mmrn2, Tigd4, Prss37, Pglyrp2, Mrpl18, Cd69, Hoxb13,
Ttn, Efna4, Lpp, Tmpo, Pcolce2, Slc4a8, Zfp638, Syt3, Ldlr, Rraga, Cd151, Stat2, Esyt1, Kcnj1, Chpf, Dhrs3, Slc38a4, Flt1, Mto1, Neurod4, Msx2, Slc7a5, Ndufs6, Pdgfd, Ube2g2,
Itgad, Gfi1b, Xk, Hao1, Slc18a3, Aste1, Tcta, Rpa2, Prkar2a, Gpr180, Fanca, Anxa2, Calcb, Klf1, Eral1, Tmem39a, C1ORF52, Acadm, Galnt12, Shc4, Lrsam1, Slc5a7, Adamtsl2, Sla2, Slc35a3,
Bckdk

Down-regulated or lower (300):
Slc26a11, Klk12, Slc52a2, Ercc8, Tifa, Myf5, Dnajb13, Tmem185b, Vrk1, Hacl2, C2ORF50, ZNF14, Bhlhe23, Bnip2, Gins2, C21ORF62, Tnrc18, Sec63, Unc5c, Cdca3, Or51a7, Gpr33, Smtn, Nexn, Apoh,
Lrit1, Golph3l, UGT2B7, Ntrk1, Pcsk4, Themis, KIF4A, Pcdhgb5, Meig1, Plekhg6, Hk3, CXORF56, C16ORF96, Adam21, Rcn1, Spam1, Cdk1, Ugt1a1, Mtfr1, Ly6d, Pck1, Steap3, Podnl1, Or4e2, Nmu,
Neto2, Trpc7, Alas2, Nox4, C12ORF71, Nsmce4a, Pcdhgb6, C11ORF91, Htr5a, Tac1, C8ORF76, Zfp41, Tnfrsf18, Nemp1, Il17re, Tmem202, Mybpc2, Lect2, Cxcl14, Tceanc, Epsti1, B3gnt3, Cpxm2, C1qtnf3, Prss33,
Npff, Senp1, Sdc2, Tinagl1, Il17ra, Gpr142, Dctpp1, Shc1, Amacr, Lcn10, Apobec4, Gcm2, Slc26a1, Irak4, Hif3a, Nadsyn1, Prss57, Smpd3, Nlrp9b, Ctla4, Rsph14, Hltf, Adamts20, Klf15, Gkn2,
Pf4, Or4n5, Tbpl2, Sergef, Rasal3, Gnat2, Cxcr1, Or6a2, Pde6a, Ptchd3, Lyg2, Ppie, Krt84, Or52i2, Gpr20, Arid5a, Mmp14, Hyal4, Col22a1, Kmo, Med6, Txndc12, C3ORF52, Lzic, Nhej1,
Dynlt5, Unk, Slc25a32, Tmem91, Fshr, Pkp4, UGT1A4, Wfdc5, Dkk1, Plxnc1, Loxl2, Anpep, Arsk, L3mbtl3, Prss45, Zfp608, Eya2, Rangrf, Stk26, Dntt, Mgst1, Cd300e, Ifrd2, Pdzrn3, Aspn,
Col1a1, Tmem164, CYP3A7, Pknox2, Scn3a, Fancb, Mov10, Zpbp, Srsf9, Rfx4, Slc1a3, Osgep, Tent5b, Or10a2, OR1L6, Smad2, Mpped2, LOC100129924, Strc, Uggt2, Rs1, Mpzl3, Esm1, Smad9, Septin12,
Prkca, Nalcn, Or13a1, Map7d3, Prkaa2, Foxs1, Tap2, Tm9sf1, Necap2, Igsf9, Cd3d, Alg3, Plk5, Or51b6, Hsd17b1, Lsm6, Unc5d, Ppef2, Frmd6, Aph1b, Rassf1, Tom1l1, Nek11, Med22, Tlr3,
Troap, Tmem119, Ucma, Gpr35, Usp51, Ttll3, Slc6a16, Calcrl, Shmt2, C1qb, Cradd, Pla1a, Pnliprp2, Col8a2, Mki67, Kctd12, Pabpc4l, Zfp593, Tas1r2, Mcm3, Naa35, Cav3, Frat2, Tmem95, Pdx1,
Frmpd2, Prx, Spmip8, Ednrb, Ccl24, ADH1C, Adam18, Sh3bp2, FAM90A1, Ffar3, Ermap, Krt79, Zbtb8b, Npm3, Lamp3, Slc6a14, Spata4, Epha2, Knl1, Nrk, Fbxw4, Cnfn, Bmp2, Smc4, Vamp7,
Nipal2, Dapk2, ZNF658, Dclre1a, Sec61a1, Angptl4, Fxyd3, H2ac15, Gpr15, Adsl, Cyyr1, Cntnap3, Klhl31, Mmrn1, Ubxn2a, Tktl1, Grik4, Msl1, Uhrf1, Dmrtb1, Dapl1, Il5, Mcoln2, Mocos, Ccdc82,
Pcdhga7, Lgals2, Pbld1, Zfp865, Slc39a12, Tmem181a, Plpp2, Ndst1, Barhl1, Rtp2, Gphb5, Trim38, Pprc1, KIAA2018, Rdh5, Plcxd3, Myod1, Slc47a1, Zfp14, Nemp2, Cfi, Gprc6a, Pcdha7, Tnip3, Ext2
